# Hearing Loss, Mixed Conductive-Sensorineural

Organism: Homo sapiens
Source: DisGeNET, all sources
Class: Disease or Syndrome

Score 0.1 to 0.3 (17):
CDH11, COL11A2, EYA1, FGF10, FGFR3, FGFR2, FLNB, GJA1, HOXA2, PAX1, RPS28, SIX1, SEMA3E, AMMECR1, CHD7, ANKH, PORCN

Score below 0.1, mostly text-mined (6):
POU3F4, KLF6, ZNHIT6, GJB2, IDUA, ENPP1

UMLS: C0155552
